Organism: Homo sapiens
Source: Alliance of Genome Resources disease annotations
Evidence codes: IAGP association of genotype and phenotype

Associated genes (1):
- CCDC62 (coiled-coil domain containing 62): implicated, IAGP

Disease: spermatogenic failure 67
A spermatogenic failure characterized by globozoospermia that has material basis in homozygous mutation in the CCDC62 gene on chromosome 12q24.31.
Identifier: DOID:0070566
Synonyms: SPGF67
Parent terms: is a autosomal recessive disease; is a male infertility due to globozoospermia
